Organism: Homo sapiens
Source: Orphanet rare diseases and associated genes

Associated genes (1):
- MYL1 (myosin light chain 1): disease-causing germline mutation(s) (loss of function), PMID:30215711

Disease: Congenital myopathy with reduced type 2 muscle fibers
A rare congenital myopathy characterized by neonatal onset of severe muscle weakness with selective atrophy/hypotrophy or absence of type II myofibers. Patients present at birth with hypotonia and respiratory failure, as well as mild facial and severe axial and proximal upper and lower limb weakness with areflexia and mild contractures. Eye movements and cardiac function are normal.
Identifier: ORPHA:544602
Parent terms: is a Congenital myopathy
